cellular response to fluid shear stress
Canis lupus familiaris, Gene Ontology annotations

Any process that results in a change in state or activity of a cell (in terms of movement, secretion, enzyme production, gene expression, etc.) as a result of a fluid shear stress stimulus. Fluid shear stress is the force acting on an object in a system where the fluid is moving across a solid surface.

Identifier: GO:0071498
Parent terms: is a cellular response to stress; is a response to fluid shear stress
Child terms with annotated genes: cellular response to laminar fluid shear stress (4); vascular endothelial cell response to fluid shear stress (1)
Aspect: biological process
Evidence codes: IEA electronic annotation

Genes annotated directly: involved in, IEA (6):
- KLF2 (KLF transcription factor 2)
- HAS2 (hyaluronan synthase 2)
- PKD2 (polycystin 2, transient receptor potential cation channel)
- HDAC3 (histone deacetylase 3)
- PLEC (plectin)
- NFE2L2 (NFE2 like bZIP transcription factor 2)

Further genes annotated to more specific terms (3):
ASS1, MAPK7, SOCS5
